PBX1 (PBX homeobox 1)
Homo sapiens, ChEA3 tissue library, hematopoietic

Content: genes co-expressed with the factor in samples of this tissue

Co-expressed genes (300):
RPS10P21, NDUFB4P3, PPIHP1, RPL23AP51, ZBED8, HPX, PFN1P3, GPR171, HSPBAP1, RP11-605P22.1, AC009299.5, PHB1P21, CTD-2525I3.8, ADAM20, NSRP1P1, RP11-277I20.3, MED12L, FREM1, NUFIP1P1, RP11-16E23.4, DPH6, ALOX12P2, ENKUR, MYCT1, CYCSP23,
SOX10, C1GALT1P2, AC006335.2, AC006130.4, PLEKHD1, TMPOP2, KB-1589B1.4, ZNF226, AC013286.1, SF3A3P2, RP11-742D12.1, CNOT7P1, SYAP1, TCF23, DNAJC24, CHST14, CHST6, L2HGDH, NR1I3, ANGPT1, PIGR, ADGRF1, SSTR2, PLA2G4C, TCEA1P4,
WDR73, TLCD2, ZNF554, MOGAT3, FNBP1L, PCDHB1, RP11-229P13.2, AGPAT4, RP11-686G8.1, CA5A, MOBP, STRA6, PCDHA4, BMPR1A, KCNJ5, AC073065.3, TMEM130, GREB1, FLVCR2, RECQL5, SPATA6L, UBE2V1P2, PLPP2, KIR3DX1, MPV17L,
TRMT10B, RP1-179N16.3, ADCY2, AC009237.8, CHDH, BNIP3P40, GTF2IRD1, KCNJ6, ONECUT3, MEIS1, RP11-44D5.1, SLC14A2, PSPN, ABHD4, USHBP1, NRXN3, AP4S1, ZNF383, SLC25A45, WDR31, IYD, DACT3, SHISA9, HAMP, SH2D3A,
GHR, MYH7B, DSG3, SLC29A4, RBFOX3, LYPLA2P1, TACC2, C3orf18, MAS1, TSHZ2, WNT9B, ALG11, PCDHGA6, TEX9, METTL2A, CFAP221, ADAMTS4, HTN1, PCCA, RIMS2, PRKN, RP11-347C12.3, DCSTAMP, GTF2H5, SLC7A14,
CFAP74, ZNF382, SULT2A1, NPFFR1, FAM131A, FETUB, DNAL1, ELF5, LRRC74B, WTIP, STMND1, DDX25, HELB, PKD1L2, OPHN1, DENND2C, CCER2, ZFP42, AL049794.1, CYP1A2, FLJ42102, SCRG1, TINCR, RP11-397J20.1, SEPTIN7P6,
RP11-617J18.1, RP11-382D8.5, GJC1, RP11-749H20.3, TSPAN10, AC069257.6, ZNF114, PDE4C, PRR19, RP11-95J11.1, NPHS1, ZNF519, FBXO27, CYP2C9, FBXO48, SLC22A11, KCNH6, ATCAY, HES2, KLHL35, RPL7P41, DELEC1, NLRP11, ACBD7, MYLK3,
FUT1, HCAR1, ZNF843, MAGI2, NEK5, RP11-492D6.3, RP11-468N14.7, DMBX1, GADL1, RP11-290H9.2, POPDC1, GALR1, SAMD5, LHFPL5, TIPE3, ZNF793, ZNF500, UGT1A1, GUSBP3, RP11-286N22.8, EML1, OPRD1, RP11-80F22.16, ELOCP10, ELOCP34,
AKR1B15, SYNE4, DFFA, ZNF483, ELOCP17, ZNF700, AC009947.2, SLC51A, GRK7, RP11-169L17.3, PPP5D1P, UGT8, CTB-147N14.7, SPIRE2, AC137527.2, SLC1A6, AGPAT5P1, RP11-248E9.4, RPS29P25, AC007557.5, PCDHA10, OR7D2, RP11-153F5.2, SLC28A2, PTPN3,
RP13-34L8.8, TRIM73, RP11-432M8.10, SLC6A20, MTND5P22, USP9YP8, LGI1, RP1-202I21.3, RP11-564H18.1, ELOCP4, SLC25A1P2, ARHGAP28, ARHGAP8, RP11-468N14.3, AC006335.10, RP5-1014O16.9, RP11-75A5.1, RP1-107N3.2, AC010154.2, OR9G2P, RP13-359K18.1, AC063956.1, AC063956.2, AP000351.4, RP11-529J17.5,
RP11-17E15.1, FXYD6P3, RP11-627K11.5, TSPY21P, IGHVII-62-1, RP11-507A3.1, AC087651.1, AC005042.1, AC006499.9, AC007322.5, AC008622.1, AC008641.1, AC011380.1, AC012363.1, AC016734.1, AC018902.1, AC022210.1, AC026449.1, AC055866.1, AC069499.1, AC073130.2, AC091304.1, AC098784.1, AC104581.1, AC105009.1,
AC126407.1, AL049872.1, AL138751.1, AL158839.1, AL356135.1, AP001888.1, CR759815.1, CR847794.1, CT476828.15, CT476828.7, CT476828.8, CTD-2031P19.4, GU182354.5, GU182358.3, HCG19P, IGHD1-1, IGHD1-14, IGHD1-20, IGHD1-26, IGHD1-7, IGHD1OR15-1A, IGHD1OR15-1B, IGHD2-21, IGHD4-11, IGHD4-17
